# adenylate cyclase-inhibiting opioid receptor signaling pathway

Organism: Sus scrofa
Source: Gene Ontology annotations
Aspect: biological process
Evidence codes: IEA electronic annotation

An adenylate cyclase-inhibiting G protein-coupled receptor signaling pathway initiated by an opioid binding to its receptor, and ending with the regulation of a downstream cellular process.

Genes annotated directly (1):
- OPRK1 (opioid receptor kappa 1): involved in, IEA

Identifier: GO:0031635
Synonyms: opioid receptor, adenylate cyclase inhibiting pathway
Parent terms: is a adenylate cyclase-inhibiting G protein-coupled receptor signaling pathway; is a G protein-coupled opioid receptor signaling pathway
